PYCR2
Homo sapiens, Harmonizome dataset NURSA Protein-Protein Interactions

pyrroline-5-carboxylate reductase family, member 2. This gene belongs to the pyrroline-5-carboxylate reductase family. The encoded mitochondrial protein catalyzes the conversion of pyrroline-5-carboxylate to proline, which is the last step in proline biosynthesis. Alternatively spliced transcript variants have been described for this gene. [provided by RefSeq, Nov 2012] (NCBI Entrez Gene Database, 29920)

Link: http://www.ncbi.nlm.nih.gov/gene/29920
Set type: interacting protein
Association: protein-protein associations by co-occurrence of proteins in complexes recovered using IP-MS
Measurement: protein complex by immuno-precipitation followed by mass spectrometry

Genes (1):
- PYCR1 (pyrroline-5-carboxylate reductase 1)
